Organism: Mus musculus
Source: Gene Ontology annotations
Aspect: cellular component
Evidence codes: IBA biological aspect of ancestor; IEA electronic annotation; ISO sequence orthology

Genes annotated directly (3):
- Nbas (neuroblastoma amplified sequence): part of, IBA; IEA; ISO
- Rint1 (RAD50 interactor 1): part of, IEA; IBA; ISO
- Zw10 (zw10 kinetochore protein): part of, IBA; IEA; ISO

GO term: Dsl1/NZR complex
A multisubunit tethering complex, i.e. a protein complex involved in mediating the initial interaction between vesicles and the membranes with which they fuse, that is involved in trafficking from the Golgi apparatus to the ER. In Saccharomyces cerevisiae the Dsl1p complex contains Dsl1p, Tip20p, and Sec39p.
Identifier: GO:0070939
Synonyms: Dsl1p complex; NZR complex
Parent terms: is a vesicle tethering complex; is a endoplasmic reticulum protein-containing complex
